Curated Gene Ontology annotations of one organism
Evidence codes: ISS sequence or structural similarity

protein serine kinase activity (molecular function, GO:0106310)
- HOG1 (Mitogen-activated protein kinase HOG1): enables, ISS

Organism: Torulaspora delbrueckii
